# Hsf (Heat shock factor)

Organism: Drosophila melanogaster
Source: TFLink, small-scale evidence

Targets (1):
- Hsp83 (Heat shock protein 83): DNase I footprinting,chromatin immunoprecipitation assay,inferred by curator [GTRD,ORegAnno,REDfly]; PMID 20965965, 3685975, 26578589, 27924024
